# GOCC_EARLY_ENDOSOME_MEMBRANE

Organism: Mus musculus
Source: MSigDB 2026.2.Mm, GO cellular component

early endosome membrane

Members (205):
Litaf, Mmgt2, Fgd2, Kif16b, Osbpl6, Rab14, Stx7, Arf6, Snx2, Clcn4, Stam, Vps16, Rep15, Gga1, Snx8, Epha4, Rab4b, Wdr91, H2-Q4, Rcc2, Plekhf2, H2-M10.1, Mmgt1, Ehd1, Tmem63a,
Zfyve28, Slc5a7, Pi4k2b, Mtmr2, Epha8, Atp11c, Tmem72, Snx20, Cmtm6, Wipi1, Pdlim4, Slc9a9, Ntrk1, Pla2g4e, Inpp4a, Entrep1, Snx30, Pi4k2a, Gga3, Sorl1, Atp9a, Pml, Zfyve16, Rab44, Snx27,
Tmem184a, Slc9a6, Mgl2, Ntrk2, Washc3, Tmem207, Washc5, Nsg2, H2-Q1, Clvs1, Gga2, H2-Q2, Sh3gl3, Slc30a10, Snx16, Eea1, Kcnh1, Snx19, Slc11a2, Tsg101, Dop1b, Inpp5b, Snx7, Vamp8, Kir3dl2,
App, Ppp1r21, Snx1, Arl8b, Vamp3, Wls, Arc, H2-M10.4, Snx13, H2-M3, Rbsn, Zmpste24, Dtx3l, Pld3, Mr1, Slc9a3, Bok, Fcmr, Marchf8, Ubxn6, Clip3, Hgs, Ocrl, Mapkap1, Steap4,
Snx12, Cftr, Slc39a14, Itch, Clcn3, Cd274, Dagla, Atp13a3, Ifitm7, Washc2, Marchf1, Rab21, Gpr65, Clvs2, Ldlrad4, Pla2g4b, Tmem163, Mtmr4, H2-Q7, Ifitm3, H2-K1, Pikfyve, Ifitm1, Lamp3, Kir3dl1,
Plpp2, Sh3gl1, Dnajc13, Tmem63b, Hsd17b6, Washc4, H2-D1, Abcb6, Slc1a1, Ifitm2, Hps6, Wdr81, Syndig1, Sphk1, Rac1, Abca7, Stx12, Egfr, Pmepa1, Nsg1, Atp13a4, Vti1b, Snx4, Rab5b, H2-T23,
Appl2, Tmem9b, Vps33b, Ifitm6, Slc35d3, Tlr9, Rab4a, Psen1, Stam2, H2-Q10, Washc1, Snx5, Atp11b, D130043K22Rik, Vps13b, Llgl1, Atp7a, Lamp5, Rab11fip5, Snx6, Tecpr1, Snx21, Zfyve9, Ehd4, Neu3,
Tpcn1, Mcoln3, Mon2, Ephb1, Rufy1, Tom1, H2-M10.2, Marchf3, Snx3, Tmem30a, Rab5a, Anxa1, Rabgef1, Rab5c, Gripap1, Napepld, Clec10a, Or51e2, Cln3, H2-Q6, Sorcs2, Slc15a4, Gpnmb, Slc31a1, Rnft1,
Eps15, Appl1, Vps41, Gria1, H2-M2

Exact source: GO:0031901
